Aromatase (CYP19A1)
Therapeutic Target Database, successful target

Gene: CYP19A1
Synonyms: P-450AROM; Estrogen synthetase; Estrogen synthase; Cytochrome P450 19A1; Cytochrome P-450AROM; CYPXIX; CYP19; CYAR; ARO1
Class: Paired donor oxygen oxidoreductase
EC number: EC 1.14.14.14
Function: Catalyzes the formation of aromatic C18 estrogens from C19 androgens.

Drugs by highest clinical status
Approved: Letrozole (inhibitor); Testolactone (inhibitor); Exemestane (inhibitor); Anastrozole (inhibitor); Aminoglutethimide (inhibitor); FADROZOLE (inhibitor)
Phase 3: Atamestane + Toremifene (modulator)
Phase 2/3: LIAROZOLE (inhibitor)
Phase 2: BGS-649 (inhibitor); Dextromethorphan+quinidine (inhibitor); Coumate (inhibitor)
Phase 1: NARINGENIN (inhibitor)
Withdrawn from market: FORMESTANE (inhibitor)
Discontinued in Phase 2: FINROZOLE (inhibitor); VOROZOLE (inhibitor); NKS-01 (inhibitor); YM-511 (inhibitor)
Terminated: Rogletimide (inhibitor); MINAMESTANE (inhibitor)
Investigative: MR-20814 (inhibitor); 3-(imidazolylmethyl)-4'-methoxyflavone (inhibitor); 3-Fluoren-9-ylidenemethyl-pyridine (inhibitor); 3-[6-Methoxy-indan-(1E)-ylidenemethyl]-pyridine (inhibitor); NSC-12999 (inhibitor); 1-(2-(benzo[b]thiophen-4-yl)ethyl)-1H-imidazole (inhibitor); 4-Imidazol-1-ylmethyl-1-nitro-xanthen-9-one (inhibitor); 3-(4-Amino-phenyl)-1-methyl-pyrrolidine-2,5-dione (inhibitor); ALBANOL A (inhibitor); 3-[3-Methyl-indan-(1Z)-ylidenemethyl]-pyridine (inhibitor); MR-20494 (inhibitor); NSC-368280 (inhibitor); 1-(9-Phenyl-9H-fluoren-9-yl)1H-imidazole (inhibitor); 3-(2,2-Diphenyl-vinyl)-pyridine (inhibitor); 3,5-Diamino-4'-amino-trans-stilbene (inhibitor); N-(2-nonyloxy-4-nitrophenyl)methanesulfonamide (inhibitor); 4-(3,4,5-Trimethoxyphenethyl)aniline (inhibitor); 4-Fluoren-9-ylidenemethyl-pyridine (inhibitor); 5-[5-Fluoro-indan-(1Z)-ylidenemethyl]-pyrimidine (inhibitor); 11BETA,13-DIHYDRO-10-EPI-8-DEOXYCUMAM-BRIN B (inhibitor); 3-(imidazolylmethyl)-7-methoxy-4'-nitroflavone (inhibitor); 3-((1H-imidazol-1-yl)methyl)-9H-xanthen-9-one (inhibitor); 3-(4-Amino-phenyl)-3-methyl-pyrrolidine-2,5-dione (inhibitor); 4'-cyano-3-(imidazolylmethyl)-7-methoxyflavone (inhibitor); 4-Indan-(1E)-ylidenemethyl-pyridine (inhibitor); 7-hydroxy-2-phenylchroman-4-one (inhibitor); NSC-131736 (inhibitor); NSC-356483 (inhibitor); LUDARTIN (inhibitor); 4'-bromo-3-(imidazolylmethyl)-7-methoxyflavone (inhibitor); 2-Phenyl-3-pyridin-4-ylmethylene-chroman-4-one (inhibitor); 3,4-bis(3,4-dimethoxyphenyl)furan-2(5H)-one (inhibitor); NSC-289311 (inhibitor); 1-Bromo-4-imidazol-1-ylmethyl-xanthen-9-one (inhibitor); 3-(imidazolylmethyl)flavone (inhibitor); 1-(9H-fluoren-9-yl)-1H-imidazole (inhibitor); 7-(2-(1H-imidazol-1-yl)ethoxy)-2H-chromen-2-one (inhibitor); 3-Methoxyl-4'-amino-trans-stilbene (inhibitor); 4-[6-Methyl-indan-(1Z)-ylidenemethyl]-pyridine (inhibitor); 4-[5-Methoxy-indan-(1Z)-ylidenemethyl]-pyridine (inhibitor); NSC-75308 (inhibitor); NSC-368272 (inhibitor); 3-(imidazolylmethyl)-4'-nitroflavone (inhibitor); 2-phenyl-2,3-dihydrobenzo[h]chromen-4-one (inhibitor); MR-16089 (inhibitor); 3,4'-(Ethane-1,2-diyl)dibenzenamine (inhibitor); 1-(2-phenoxybenzyl)-1H-imidazole (inhibitor); 2-(1H-Imidazol-1-yl)-1-(4-nitrophenyl)ethanone (inhibitor); 4-[5-Methoxy-indan-(1E)-ylidenemethyl]-pyridine (inhibitor); NSC-93358 (inhibitor); (2S)-euchrenone a7 (inhibitor); (2S)-5,7,2',4'-tetrahydroxyflavanone (inhibitor); 4'-bromo-3-(imidazolylmethyl)flavone (inhibitor); Isogemichalcone C (inhibitor); 2,4-Dimethoxy-3'-amino-trans-stilbene (inhibitor); 3-[4-Methyl-indan-(1Z)-ylidenemethyl]-pyridine (inhibitor); 3-(4-Amino-phenyl)-3-propyl-piperidine-2,6-dione (inhibitor); 2-Imidazol-1-ylmethylxanthen-9-one (inhibitor); 3-[6-Methyl-indan-(1E)-ylidenemethyl]-pyridine (inhibitor); 2-(3-hydroxyphenyl)-7-methoxychroman-4-one (inhibitor)
Investigative: 10-EPI-8-DEOXY-CUMAMBRIN B (inhibitor); N-(2-benzyloxy-4-nitrophenyl)methanesulfonamide (inhibitor); 5-[5-Methoxy-indan-(1E)-ylidenemethyl]-thiazole (inhibitor); 4'-cyano-3-(imidazolylmethyl)flavone (inhibitor); 1-(1-Benzyl-2-biphenyl-4-yl-ethyl)-1H-imidazole (inhibitor); 4-[6-Methyl-indan-(1E)-ylidenemethyl]-pyridine (inhibitor); 7-((1H-imidazol-1-yl)methyl)-4H-chromen-4-one (inhibitor); MR-20492 (inhibitor); 3-(4-Amino-phenyl)-3-heptyl-piperidine-2,6-dione (inhibitor); N-(2-Propyloxy-4-nitrophenyl)methanesulfonamide (inhibitor); ISOLICOFLAVONOL (inhibitor); 2,3-Dimethoxy-4'-amino-trans-stilbene (inhibitor); 1-(4-Nitro-2-phenylsulfanylbenzyl)-1H-imidazole (inhibitor); 4-Imidazol-1-ylmethylxanthen-9-one (inhibitor); MONODICTYOCHROMONE B (inhibitor); N-(2-hexyloxy-4-nitrophenyl)methanesulfonamide (inhibitor); 2,3,5-Trimethoxy-4'-amino-trans-stilbene (inhibitor); 1-(9-phenyl-9H-fluoren-9-yl)-1H-1,2,4-triazole (inhibitor); 3-(4-Amino-phenyl)-pyrrolidine-2,5-dione (inhibitor); 4-Imidazol-1-ylmethyl-2-nitroxanthen-9-one (inhibitor); NSC-683634 (inhibitor); 2,4-Dimethoxy-4'-amino-trans-stilbene (inhibitor); 4-Imidazol-1-ylmethylthioxanthen-9-one (inhibitor); 1-(biphenyl-3-ylmethyl)-1H-1,2,4-triazole (inhibitor); 4-[6-Methoxy-indan-(1Z)-ylidenemethyl]-pyridine (inhibitor); 4-Imidazol-1-yl-2-phenyl-chroman-7-ol (inhibitor); 3,5-Dihydroxyl-4'-amino-trans-stilbene (inhibitor); 3-Nitro-4'-nitro-trans-stilbene (inhibitor); 4-[6-Methoxy-indan-(1E)-ylidenemethyl]-pyridine (inhibitor); 2,3,4-Trimethoxy-4'-amino-trans-stilbene (inhibitor); 4-Imidazol-1-ylmethyl-3-nitroxanthen-9-one (inhibitor); 7-[1,2,4]Triazol-4-ylmethyl-chromen-4-one (inhibitor); N-[2-(4'-Nitrophenyl)ethyl]-imidazole (inhibitor); MDL-18962 (inhibitor); NSC-613604 (inhibitor); 4-((1H-imidazol-1-yl)methyl)-2H-chromen-2-one (inhibitor); 4-(1-Imidazol-1-yl-vinyl)-benzonitrile (inhibitor); 3,4,5-Trimethoxy-3'-amino-trans-stilbene (inhibitor); (2S)-abyssinone II (inhibitor); 2-Phenyl-4-[1,2,4]triazol-1-yl-chroman-7-ol (inhibitor); 3-(4-Amino-phenyl)-3-hexyl-piperidine-2,6-dione (inhibitor); 4-(3,4-Dimethoxyphenethyl)aniline (inhibitor); 7-((1H-imidazol-1-yl)methyl)-2H-chromen-2-one (inhibitor); 1-[(7-Fluoronaphth-2-yl)methyl]-1H-imidazole (inhibitor); NSC-94891 (inhibitor); 7-((1H-imidazol-1-yl)methyl)isoquinoline (inhibitor); 3-Amino-4'-amino-trans-stilbene (inhibitor); Benzyl-biphenyl-4-ylmethyl-imidazol-1-yl-amine (inhibitor); NSC-122427 (inhibitor); MR-20496 (inhibitor); 1-(7-Methoxy-2-phenyl-chroman-4-yl)-1H-imidazole (inhibitor); 3,5-Diacetoxy-4'-amino-trans-stilbene (inhibitor); NSC-356781 (inhibitor); 7,4'-Dihydroxyflavone (inhibitor); 3,4-Dimethoxy-4'-amino-trans-stilbene (inhibitor); 6-((1H-imidazol-1-yl)methyl)-2H-chromene-2-thione (inhibitor); NSC-666292 (inhibitor); 3-[3-Methyl-indan-(1E)-ylidenemethyl]-pyridine (inhibitor); 5-[5-Methoxy-indan-(1Z)-ylidenemethyl]-thiazole (inhibitor); 4-(2-(1H-imidazol-1-yl)ethoxy)-2H-chromen-2-one (inhibitor)
Investigative: MORACHALCONE A (inhibitor); DEHYDROLEUCODIN (inhibitor); 5-Bromo-8-imidazol-1-ylmethyl-chromen-4-one (inhibitor); 9-Hydroxy-7,8-benzoflavone (inhibitor); CGS-18320B (inhibitor); 1-(4-nitro-2-phenoxybenzyl)-1H-imidazole (inhibitor); 8-Imidazol-1-ylmethyl-5-nitro-chromen-4-one (inhibitor); Broussoflavonol F (inhibitor); 2-(4-hydroxyphenyl)-7-methoxychroman-4-one (inhibitor); 2-Imidazol-1-yl-7-methoxy-3-phenyl-chromen-4-one (inhibitor); 2,5-Dimethoxy-4'-amino-trans-stilbene (inhibitor); ANDROSTENEDONE (inhibitor); 4-Imidazol-1-ylmethyl-1-nitrothioxanthen-9-one (inhibitor); 4-(3,5-Dimethoxyphenethyl)benzenamine (inhibitor); 5-(2-(1H-imidazol-1-yl)ethyl)quinoline (inhibitor); 1-(4-Aminophenyl)-2-(1H-imidazol-1-yl)ethanone (inhibitor); 3-[3-Phenyl-indan-(1E)-ylidenemethyl]-pyridine (inhibitor); 7-hydroxy-2-(3-hydroxyphenyl)chroman-4-one (inhibitor); 5-((1H-imidazol-1-yl)methyl)-7,8-dihydroquinoline (inhibitor); Org-33201 (modulator); NSC-369087 (inhibitor); 3-[6-Methyl-indan-(1Z)-ylidenemethyl]-pyridine (inhibitor); Docosapentaenoic acid (inhibitor); NSC-625409 (inhibitor); 3-(4-Amino-phenyl)-3-ethyl-pyrrolidine-2,5-dione (inhibitor); 4-(2,2-Diphenyl-vinyl)-pyridine (inhibitor); (+/-)-7-methoxy-2-(4-methoxyphenyl)chroman-4-one (inhibitor); 3-Indan-(1E)-ylidenemethyl-pyridine (inhibitor); 1-Imidazol-1-ylmethylxanthen-9-one (inhibitor); 3-[5-Chloro-indan-(1E)-ylidenemethyl]-pyridine (inhibitor); 5-[5-Bromo-indan-(1Z)-ylidenemethyl]-1H-imidazole (inhibitor); 1-(3-Methoxy-naphthalen-2-yl)-1H-imidazole (inhibitor); 5-Indan-(1E)-ylidenemethyl-1H-imidazole (inhibitor); 3-[4-Methyl-indan-(1E)-ylidenemethyl]-pyridine (inhibitor); 3-[5-Chloro-indan-(1Z)-ylidenemethyl]-pyridine (inhibitor); 3-(5-Bromo-6-methoxy-naphthalen-2-yl)-pyridine (inhibitor); 3-[4-Fluoro-indan-(1E)-ylidenemethyl]-pyridine (inhibitor); 1-(4-Cyanobenzyl)-5-methyl-1H-imidazole (inhibitor); Gamma-mangostin (inhibitor); 3-[4-Chloro-indan-(1Z)-ylidenemethyl]-pyridine (inhibitor); GARCINONE D (inhibitor); 1-Ethyl-5-(imidazol-1-yl-phenyl-methyl)-1H-indole (inhibitor); 1-Imidazol-1-ylmethyl-4-nitro-xanthen-9-one (inhibitor); 4-Bromo-1-imidazol-1-ylmethyl-xanthen-9-one (inhibitor); 3-Indan-(1Z)-ylidenemethyl-pyridine (inhibitor); 3-[5-Bromo-indan-(1E)-ylidenemethyl]-pyridine (inhibitor); 3-(naphthalen-2-yl)pyridine (inhibitor); 3-(3-methyl-3,4-dihydronaphthalen-2-yl)pyridine (inhibitor); 6-Imidazol-1-yl-isoquinoline (inhibitor); 3-[5-Methoxy-indan-(1Z)-ylidenemethyl]-pyridine (inhibitor); 3-(5-Chloro-6-methoxy-naphthalen-2-yl)-pyridine (inhibitor); 3,4,5-Trimethoxy-4'-amino-trans-stilbene (inhibitor); 5-Indan-(1Z)-ylidenemethyl-1H-imidazole (inhibitor); 3-[5-Methoxy-indan-(1E)-ylidenemethyl]-pyridine (inhibitor); (+/-)-7-methoxy-2-phenylchroman-4-one (inhibitor); 3-(4-Amino-phenyl)-3-pentyl-piperidine-2,6-dione (inhibitor); 3-(4-Amino-phenyl)-3-butyl-piperidine-2,6-dione (inhibitor); 1-(3-(4-fluorophenyl)propyl)-1H-imidazole (inhibitor); 5-[5-Bromo-indan-(1E)-ylidenemethyl]-1H-imidazole (inhibitor); 1-Naphthalen-2-yl-1H-imidazole (inhibitor)
Investigative: 5-Pyridin-3-yl-2,3-dihydro-1H-inden-1-one (inhibitor); 3-(3,4-dihydronaphthalen-2-yl)pyridine (inhibitor); ALPHA-NAPHTHOFLAVONE (inhibitor); 5-Pyridin-3-yl-1,3-dihydro-2H-indol-2-one (inhibitor); LIQUIRTIGENIN (inhibitor); 3-[4-Fluoro-indan-(1Z)-ylidenemethyl]-pyridine (inhibitor); 3-[5-Fluoro-indan-(1Z)-ylidenemethyl]-pyridine (inhibitor); 3-[5-Ethoxy-indan-(1E)-ylidenemethyl]-pyridine (inhibitor); 3-[5-Ethoxy-indan-(1Z)-ylidenemethyl]-pyridine (inhibitor); 3,5-Dimethoxy-4'-amino-trans-stilbene (inhibitor); 3-[5-Bromo-indan-(1Z)-ylidenemethyl]-pyridine (inhibitor); 3-[4-Chloro-indan-(1E)-ylidenemethyl]-pyridine (inhibitor); 3-[5-Fluoro-indan-(1E)-ylidenemethyl]-pyridine (inhibitor); 3-(4-methyl-3,4-dihydronaphthalen-2-yl)pyridine (inhibitor); 3-[7-Methoxy-indan-(1E)-ylidenemethyl]-pyridine (inhibitor); GOSSYPETIN (inhibitor); NSC-94258 (inhibitor); 4'-(Pyridin-4-ylmethyl)biphenyl-3,4-diol (inhibitor); 4-Indan-(1Z)-ylidenemethyl-pyridine (inhibitor); 4-[(4'-Hydroxybiphenyl-4-yl)methyl]pyridine (inhibitor); 4-[5-Fluoro-indan-(1E)-ylidenemethyl]-pyridine (inhibitor); 5-[5-Fluoro-indan-(1E)-ylidenemethyl]-pyrimidine (inhibitor); 4-((1H-imidazol-1-yl)methyl)benzonitrile (inhibitor); 4-[5-Fluoro-indan-(1Z)-ylidenemethyl]-pyridine (inhibitor); 4-[5-Bromo-indan-(1Z)-ylidenemethyl]-pyridine (inhibitor); 4-[5-Chloro-indan-(1Z)-ylidenemethyl]-pyridine (inhibitor); 4-[(3'-Hydroxybiphenyl-4-yl)methyl]pyridine (inhibitor); 3-(1-methyl-3,4-dihydronaphthalen-2-yl)-pyridine (inhibitor); 3-(1-ethyl-3,4-dihydronaphthalen-2-yl)-pyridine (inhibitor); 3-(6-methoxynaphthalen-2-yl)pyridine (inhibitor); 3-(6-methoxy-3,4-dihydronaphthalen-2-yl)pyridine (inhibitor); 3-Fluoro-4'-(pyridin-4-ylmethyl)biphenyl-4-ol (inhibitor); 3-(6-Ethoxy-naphthalen-2-yl)-pyridine (inhibitor); 4'-(Pyridin-4-ylmethyl)biphenyl-3-amine (inhibitor); 4-[5-Chloro-indan-(1E)-ylidenemethyl]-pyridine (inhibitor); 4-ANDROSTENE-3-17-DIONE (inhibitor); Chrysin (inhibitor); biochanin A (inhibitor); flavone (inhibitor); APIGENIN (inhibitor)
